# autosomal recessive spinocerebellar ataxia 28

Organism: Rattus norvegicus
Source: Rat Genome Database disease ontology annotations
Evidence codes: ISO sequence orthology

An autosomal recessive cerebellar ataxia characterized by onset in early childhood of mildly delayed motor development, gait ataxia, incoordination of fine motor movements, and dysarthria that has material basis in homozygous mutation in the THG1L gene on chromosome 5q33.

Genes annotated directly (1):
- Thg1l (tRNA-histidine guanylyltransferase 1-like): ISO from OMIM; ISO from ClinVar PMID:25741868

Identifier: DOID:0070409
Synonyms: SCAR28; THG1L-RELATED DISORDER
Parent terms: is a autosomal recessive cerebellar ataxia
